# AUAUCAG

Organism: Rattus norvegicus
Source: miEAA, miRBase Seed family mature

microRNAs (1):
rno-miR-3074
